# positive regulation of retinoic acid receptor signaling pathway

Organism: Homo sapiens
Source: Gene Ontology annotations
Aspect: biological process
Evidence codes: IDA direct assay; IEA electronic annotation; IMP mutant phenotype; ISS sequence or structural similarity

Any process that activates or increases the frequency, rate or extent of retinoic acid receptor signaling pathway activity.

Genes annotated directly (5):
- ASXL1 (ASXL transcriptional regulator 1): involved in, ISS
- CTBP2 (C-terminal binding protein 2): acts upstream of or within, IMP PMID:23775127 | involved in, IEA
- KLF2 (KLF transcription factor 2): involved in, IDA PMID:26416422
- NR2C1 (nuclear receptor subfamily 2 group C member 1): involved in, IEA
- TRIM16 (tripartite motif containing 16): involved in, IDA PMID:16636064

Identifier: GO:0048386
Synonyms: positive regulation of RAR signaling pathway; positive regulation of retinoic acid receptor signalling pathway; up regulation of retinoic acid receptor signaling pathway; up-regulation of retinoic acid receptor signaling pathway; upregulation of retinoic acid receptor signaling pathway
Parent terms: is a regulation of retinoic acid receptor signaling pathway; is a positive regulation of intracellular signal transduction
Regulates: positively regulates retinoic acid receptor signaling pathway
